microRNA set: GO0042626 atpase activity coupled to transmembrane movement of substances
Species: Mus musculus
Database: miEAA, miRWalk GO mature

microRNAs (15):
mmu-let-7b-5p, mmu-miR-136-5p, mmu-miR-15a-5p, mmu-miR-17-5p, mmu-miR-190a-5p, mmu-miR-223-3p, mmu-miR-26a-5p, mmu-miR-301b-3p, mmu-miR-30a-5p, mmu-miR-33-5p, mmu-miR-340-5p, mmu-miR-425-5p, mmu-miR-665-3p, mmu-miR-758-3p, mmu-miR-9-5p
